GO term: dopamine biosynthetic process from tyrosine
Species: Macaca mulatta
Database: Gene Ontology annotations
Description: The chemical reactions and pathways resulting in the formation of dopamine (3,4-dihydroxyphenylethylamine) from L-tyrosine, via the metabolic precursor 3,4-dihydroxy-L-phenylalanine (L-dopa). Dopamine is a catecholamine neurotransmitter and a metabolic precursor of norepinephrine and epinephrine.
Identifier: GO:0006585
Synonyms: dopamine anabolism from tyrosine; dopamine formation from tyrosine; dopamine synthesis from tyrosine
Parent terms: is a dopamine biosynthetic process
Aspect: biological process
Evidence codes: IBA biological aspect of ancestor

Genes annotated directly (1):
- TH (tyrosine hydroxylase): involved in, IBA
